# regulation of adenylate cyclase-inhibiting adrenergic receptor signaling pathway (GO:0071877)

Organism: Homo sapiens
Source: miEAA, GO Annotations mature

microRNAs (1):
- hsa-miR-133a-3p
